TEF (TEF transcription factor, PAR bZIP family member)
Homo sapiens, ChEA3 tissue library, breast

Content: genes co-expressed with the factor in samples of this tissue

Co-expressed genes (300):
AL513122.2, TNS1, PALM, SEMA3G, AOC3, HSPA12B, CEBPA, VWF, PER3, SYNPO, ADGRA2, KIF26A, PRX, ADRA2A, RASIP1, NPR1, ITGA7, CBX7, AQP1, TRARG1, ASPNAT, SCN4B, LMOD1, CDH5, HSPB6,
VPS51, ANGPTL2, CD300LG, GPD1, AGPAT2, SORBS1, ZER1, TNXB, C1orf115, KANK3, ITIH5, LIMS2, BOK, ACADS, CTDSP1, TNS2, SCRN2, LIPE, NOTCH3, LRP1, PSKH1, GPX3, ZNF219, AC255361.1, ZNF423,
PLIN4, GYG2, RXRA, DCHS1, TMEM37, PKDCC, ZCCHC24, PNMA8B, PLXND1, FZD4, ARHGEF15, MOCS1, LRP3, HSPB7, CLEC14A, RETSAT, LTBP4, DPT, GSN, CIDEC, MGLL, SPRYD3, LPL, ADIPOQ, SLIT3,
ADAMTS5, PDZRN3, PTPRS, PDE2A, DOCK6, CFD, ACVR1C, PNPLA2, WDTC1, ACACB, TNN, CASKIN2, GIMAP6, TCN2, LRP5, PLIN1, TEK, ZBTB4, ALAD, HLF, CNTFR, TIE1, DGAT2, KCNIP2, HSPG2,
SLC7A10, CYGB, SCARA5, ECM2, GPAM, CD36, SUN2, CRY2, NOTCH4, MYH11, PLPP1, C14orf180, ADD1, LAMB2, ZBTB47, EGFL7, CD248, CA4, IRF2BP1, DLL4, DTX1, MEOX1, ARHGEF40, USP19, SNTA1,
PFKFB1, ROBO4, RAPGEF1, GPIHBP1, NATD1, NUCB1, C1QTNF1, CLDN5, RAI2, MFAP4, CTIF, SOX18, WDR81, PLXNA4, GPR146, ENG, FAM234A, HDAC5, KANK2, LRP10, ZNF853, NEURL1B, CD34, ZBTB22, DIPK2B,
SCN4A, RAMP2, H6PD, MYO1C, EPAS1, MEIS3P1, PACS2, PCDH12, TFE3, MRGPRF, EBF1, RASL12, ZC3H7B, PTPRB, GJA4, PALMD, FBXW4, CDC42BPB, MXD4, RAPGEF3, PDK2, PLVAP, ZDHHC1, FMO2, AMOTL2,
FKBP8, HEPN1, AQP7, ARHGEF17, KCNJ8, CXCL12, LTBP3, LEP, VEGFB, ECE1, SASH1, SKI, RASA4DP, TBKBP1, CTDSP2, RP11-958N24.1, CCDC3, ADGRL4, ADH1B, HSPB2-C11orf52, MAP3K11, RAB3IL1, CIC, SPARCL1, DGCR2,
DEPP1, TGFBR3, TLE2, FBLN2, EPB41L1, CALHM2, CRTC3, TMEM129, AQP7P1, RNF31, RHOB, LDB2, ACVRL1, SOCS3, MATN2, GDF10, EPHB4, SLC29A4, WFS1, RERE, PTH1R, DDR2, CTD-2135J3.4, PC, PFKFB3,
SYNPO2, GDPD5, TLN2, ACTA2, CPXM2, PLPP7, DAAM2, ADCY4, SCAP, PCOLCE2, TBX15, IQSEC1, EXOC3L1, GLIS2, A2M, CX3CL1, SLC25A25, SELENON, CNN1, PDGFRB, ADCY5, OBSL1, FES, CIDEA, SIK2,
KLF11, EEF2, ALDH2, ABL1, SH2D3C, IGF2, EGR1, MLXIPL, CNNM3, C2CD4C, BTBD2, KLHDC8B, MCAM, RP11-903H12.5, LRRC4B, MEOX2, PLEKHA4, HIC1, KLF4, RASA4B, ACTR1B, PLPP3, VEGFD, INHBB, PLEKHG6,
ADAM33, TRIM8, KDR, PPP1R12B, TSPAN9, EHD2, ARHGEF25, ENTREP1, SERPING1, TAB1, ZNF358, CYB5R3, GPRC5B, PLEKHM2, TCF15, TBC1D9B, BTNL9, ISM1, ATP1A2, RUSF1, ADGRL1, DEFB132, COL18A1, NOS3, CDC42EP4
